Organism: Danio rerio
Source: ZFIN single-gene phenotypes, by affected structure or process
Aspect: zebrafish anatomy

Genes whose perturbation gives this phenotype (7):
- ctcf (CCCTC-binding factor (zinc finger protein)): (decreased amount) WT + MO3-ctcf ZDB-PUB-110207-26
- cxcl12a (C-X-C motif chemokine ligand 12a): (aplastic) zf13Tg + MO4-cxcl12a ZDB-PUB-070212-29
- jag2b (jagged canonical Notch ligand 2b): (contractile muscle fiber malformed) WT + MO1-jag2b ZDB-PUB-130712-18
- met (MET proto-oncogene, receptor tyrosine kinase): (decreased tonicity) met<s908/s908>; jh1Tg ZDB-PUB-130729-3; (decreased tonicity) ia3Tg + MO1-met ZDB-PUB-130729-3; (decreased amount) met<umu7/umu7>; i135Tg ZDB-PUB-190711-9; 4 more
- mib1 (MIB E3 ubiquitin protein ligase 1): (contractile muscle fiber malformed) mib1<m178/m178> ZDB-PUB-130712-18; (contractile muscle fiber malformed) mib1<ta52b/ta52b> ZDB-PUB-130712-18
- pax3b (paired box 3b): (decreased size) zf13Tg + MO1-pax3b ZDB-PUB-130709-61; (disorganized) zf13Tg + MO1-pax3b ZDB-PUB-130709-61
- unm_t30292: (decreased amount) unm_t30292<t30292> (TU) ZDB-PUB-060606-1

Further genes annotated to more specific terms (1):
aldh1a2

Phenotype: pectoral fin musculature
Musculature that is part of the pectoral fin.
Identifier: ZFA:0000563
Parent terms: is a anatomical entity; is a fin musculature; part of pectoral fin
Child terms with annotated genes: primitive pectoral fin adductor (2)
